Organism: Homo sapiens
Source: Alliance of Genome Resources disease annotations
Evidence codes: IAGP association of genotype and phenotype; IEA electronic annotation

Associated genes (1):
- USP45 (ubiquitin specific peptidase 45): implicated via orthology, IEA based on Usp45 (Mmu) | implicated, IAGP

Disease: Leber congenital amaurosis 19
A Leber congenital amaurosis that has material basis in mutation in the USP45 gene on chromosome 6q16.
Identifier: DOID:0081169
Synonyms: LCA19
Parent terms: is a Leber congenital amaurosis
